protein-malonyllysine demalonylase activity
Candida dubliniensis CD36, Gene Ontology annotations

Catalysis of the reaction: N(6)-malonyl-L-lysyl-[protein] + NAD+ + H2O = 2''-O-malonyl-ADP-D-ribose + nicotinamide + L-lysyl-[protein].

Identifier: GO:0036054
Synonyms: peptidyl-malonyllysine demalonylase activity; protein lysine demalonylation activity; protein malonyl lysine demalonylation activity
Parent terms: is a hydrolase activity, acting on carbon-nitrogen (but not peptide) bonds, in linear amides; is a catalytic activity, acting on a protein
Aspect: molecular function
Evidence codes: IEA electronic annotation

Genes annotated directly (1):
- CD36_02540 (uncharacterized protein): enables, IEA
